Organism: Homo sapiens
Source: ChEA3 tissue library, pancreas
Content: genes co-expressed with the factor in samples of this tissue

Co-expressed genes (300):
BTN3A2, SP100, TRIM38, IFI16, DCLRE1C, IFI44L, SAMD9L, CNTRL, PSMB9, APOL3, TAOK3, PARP14, PSTPIP1, POU2F2, IRF1, GBP1, DOK2, FMNL1, AC009950.1, JAK3, ARHGAP30, DOK3, SIGLEC14, TNRC6C, MYO1F,
GON4L, PAX5, MX2, IGSF6, ENTPD1, PTPN6, SP140L, CARD8, CYTH4, ITGAM, WAS, BAZ1A, ARHGAP9, FGD2, MLKL, SPI1, ARHGAP45, DEF6, BTN3A3, VAV1, SAMD9, C16orf54, CORO1A, SAMHD1, SLC4A1,
HLA-DPA1, LGALS9, CLEC7A, CMAHP, LSP1, INPP5D, PARVG, NCKAP1L, PTPN7, CFP, TLR10, FGD3, AKNA, TRANK1, NCF4, MYO1G, HLA-DPB1, KLF2, PTPN18, SUZ12P1, MOB3A, GPSM3, ZEB2, EVI2A, IRF9,
CCR6, TTLL5, FGR, RUNX3, NLRC5, GMIP, ZNFX1, PRAM1, CRLF3, RAC2, APOBEC3D, UPF2, SP140, PTPRC, FES, SWT1, NCF1, LILRB3, CD84, CEP128, PHACTR1, LILRA5, FERMT3, TRBC1, LYL1,
SFI1, OAS1, CR1, NOD1, STK10, IRF4, CD53, RASAL3, KCNAB2, PLEKHO2, SLA, SH2B2, PTPRE, PTK2B, ITGAL, TRIM14, EXOC3L2, CD37, HLA-F, THEMIS2, PEAK3, MAP4K1, MFNG, CYTH1, HLA-DMB,
POC1B, SCAF11, RANBP17, HLA-DMA, HLA-DRA, LST1, LAT, ZBP1, CCR4, PARP12, P2RY13, CSF2RA, RIPOR2, FCN1, BCL11B, ABI3, AC005086.3, SLAMF6, SHE, IRF5, NHERF2, GIMAP2, SELL, HCLS1, CASP1,
HK3, JAML, NLRC3, LAPTM5, CSK, ARHGDIB, SH2D3C, CYBB, IKZF3, PIK3R6, SLC25A37, MAST3, DOCK8, IL7R, FCHSD2, BATF, NFATC3, RCSD1, TRIM22, DHX58, ZFP91-CNTF, ZRSR2, PTPRCAP, ITGB2, ZC3H13,
BTN3A1, TYROBP, RP11-75L1.2, SIGLEC9, WDFY4, LCK, ATXN7L1, HSH2D, CSF3R, CTB-133G6.1, CLEC2D, MYO9B, GMFG, MYD88, TASL, IRAG2, ZSWIM1, EFCAB13, CETP, IL2RB, CTD-2207O23.3, SLFN5, IRAK3, IFI44, IL16,
FYB1, GPR35, PCED1B, HVCN1, ARRB2, MEFV, PPP1R18, NUB1, RASA3, NHSL2, CD3E, NBPF10, PLEKHA2, RNF168, TRIM34, DYNC2I1, NAPSB, HLA-E, VRK3, ARHGAP15, CTB-159G17.4, RASGRP2, C9orf78, MAP3K3, ZNF394,
EPSTI1, DTX3L, TRAF3IP3, FAM78A, CEP112, PRR5L, LILRB1, LCP2, PIK3R5, AIM2, JAK2, RSF1, RIN3, GSAP, BTK, STAP1, TIPE2, GANC, SNX20, CD2, HAUS5, STK4, MS4A7, RSRC1, NCF2,
LILRB2, NCF1B, TNIP3, FPR1, ZNF366, GVINP1, TAGAP, RFTN1, KLRK1, LPAR5, HSPA12B, YWHAZP3, SEPTIN1, RGS19, PITX1, ARHGEF6, FCGR3A, CD300LF, UBA7, ARHGAP25, AFMID, ICAM3, ANKRD13D, GIMAP1, HCK,
C1orf162, LRRC25, DOCK2, PRKCB, MARCHF1, GIMAP5, EVI2B, MIS18BP1, RBM38, SYK, WIPF1, STK17B, CD27, SCIMP, ZNF577, SASH3, PARP9, ROCK1, SANBR, RPL7AP64, PPM1M, PLEK, ARAP2, TRAC, IGF1

Transcription factor: SP110 (SP110 nuclear body protein)
